GASK1B (Homo sapiens): relations recorded in MSigDB transcription factor motif sets

GASK1B has its expression controlled by EBF2; ESRRA; JUN; LEF1; NR3C1; PITX2.